NONHSAG004139
Homo sapiens, miEAA, NPInter mature

microRNAs (6):
- hsa-miR-330-3p
- hsa-miR-29a-5p
- hsa-miR-326
- hsa-miR-760
- hsa-miR-29b-2-5p
- hsa-miR-331-3p
